Set: Mouse 278 CA1-ProS
Species: Mus musculus
Database: Enrichr library Allen Brain Atlas 10x scRNA 2021
Set type: marker genes of a cell type
Resource: https://portal.brain-map.org/

Up-regulated or higher (73):
Jph1, Cyld, Zmym1, Rpl36al, Sh3bp5, Thap3, Skint6, Wscd2, Gm44511, Kpna4, Ksr1, Srsf10, Arhgef25, Faah, Itga8, Rps15a, Phip, Map2k6, Arhgap12, Thsd4, Slit1, Zfp207, Ar, Susd6, Nckap5,
Zc3h6, Smim15, Bag4, Ppp4r4, Sipa1l3, Fbn2, Camkk1, Rab39a, Pole4, Brd9, Arhgap17, Asphd2, Ccdc85b, Mettl23, Slc50a1, Eif3e, Nrip1, Bcr, Rae1, Rab11fip3, Phc2, Prkab2, Gm10754, Rab8b, Tgfb2,
Mmd2, Upf2, Fam220a, Atp2b3, Lrrn2, Kcnc3, Rcor3, Pakap, Lmln, Chst9, Cbfa2t2, Cpne6, Kdm4b, Arhgef28, Runx2, Gsdme, Fam13c, Nexmif, Cyfip1, Dalrd3, Cys1, Orai3, D630045J12Rik

Down-regulated or lower (10):
- Cacng2 (calcium channel, voltage-dependent, gamma subunit 2)
- Cit (citron)
- Lrrtm3 (leucine rich repeat transmembrane neuronal 3)
- Mctp1 (multiple C2 domains, transmembrane 1)
- Ncald (neurocalcin delta)
- Nmnat2 (nicotinamide nucleotide adenylyltransferase 2)
- Sgcz (sarcoglycan zeta)
- Slc38a1 (solute carrier family 38, member 1)
- Spock1 (sparc/osteonectin, cwcv and kazal-like domains proteoglycan 1)
- Stmn1 (stathmin 1)
